Relations of Homo sapiens CD38 in curated interaction databases, through Pathway Commons

CD38 interacts with CBL (BioGRID) [PMID 18974118, 19635790]; CD247 (BioGRID) [PMID 14523017]; CD3E (BioGRID) [PMID 14523017]; CD4 (HPRD) [PMID 7539755]; CD81 (IntAct) [PMID 32900848]; CD9 (HPRD) [PMID 15941914]; FCGR3A (BioGRID/HPRD) [PMID 11895784]; HLA-DRA (HPRD) [PMID 15941914]; HLA-DRB1 (HPRD) [PMID 15941914]; LCK (BioGRID/HPRD) [PMID 10636863, 14523017]; PECAM1 (HPRD) [PMID 9551996]; TEX101 (IntAct/BioGRID) [PMID 30097533]; USP11 (BioGRID) [PMID 36490346]; ZAP70 (BioGRID) [PMID 14523017].